Gene list: PMC9009051-12920 2022 Article 1226.nxml--ACVR1 ACVR1
Species: Homo sapiens
Database: Enrichr library Rummagene kinases
Study: PMC9009051
Set type: gene sets mined from supplementary tables of open-access papers
Resource: https://rummagene.com/

Genes (40):
GDF5, IGF2, HYAL1, LTBP2, CSPP1, CEP152, KIF22, ASPM, PTDSS1, PDE4D, NSDHL, TAB2, DYNC2I1, TTC21B, MMP9, GPX4, IFT172, TCIRG1, SLC26A2, PLS3, TNFSF11, COL9A1, DYM, XYLT2, OSTM1,
SNX10, MCM5, SEC24D, FBN1, GNAS, COG1, FLNA, LIG4, BMPER, DIP2C, CCN6, EXOC6B, NEK1, RIPPLY2, AMER1
